Organism: Homo sapiens
Source: Harmonizome dataset InterPro Predicted Protein Domain Annotations
Set type: protein domain
Association: protein-protein domain associations by sequence similarity to domain signatures
Measurement: association by computational motif search

Genes (8):
EFCAB5, PDE2A, PDE6B, PDE11A, PDE6C, PDE10A, PDE6A, PDE5A

Gene set: GAF domain-like
Link: https://www.ebi.ac.uk/interpro/entry/IPR029016
